Organism: Homo sapiens
Source: Gene Ontology annotations
Aspect: molecular function
Evidence codes: IBA biological aspect of ancestor; IEA electronic annotation

Genes annotated directly (1):
- OXT: enables, IBA; IEA

GO term: oxytocin receptor binding
Binding to an oxytocin receptor.
Identifier: GO:0031855
Parent terms: is a G protein-coupled receptor binding
